Organism: Caenorhabditis elegans
Source: Alliance of Genome Resources disease annotations
Evidence codes: IEA electronic annotation

Associated genes (2):
- dhs-16 (3beta-hydroxysteroid dehydrogenase dhs-16): implicated via orthology, IEA based on RDH5 (Hsa)
- dhs-2 (17-beta-hydroxysteroid dehydrogenase type 6): implicated via orthology, IEA based on RDH5 (Hsa)

Disease: fundus albipunctatus
A fundus dystrophy that is characterized by discrete uniform white dots over the entire fundus with greatest density in the midperiphery and no macular involvement.
Identifier: DOID:11105
Synonyms: pigmentary retinal dystrophy; RDH5-RELATED DISORDERS
Parent terms: is a retinal disease; is a fundus dystrophy
